# intermittent explosive disorder

Organism: Danio rerio
Source: Alliance of Genome Resources disease annotations
Evidence codes: IEA electronic annotation

An impulse control disorder that involves the episodic inability to control violent impulses with a disproportionate degree of aggressiveness.

Associated genes (2):
- comta (catechol-O-methyltransferase a): implicated via orthology, IEA based on COMT (Hsa)
- comtb (catechol-O-methyltransferase b): implicated via orthology, IEA based on COMT (Hsa)

Identifier: DOID:12401
Synonyms: explosive personality disorder
Parent terms: is a impulse control disorder
